Relations of Homo sapiens GNG2 in curated interaction databases, through Pathway Commons

GNG2 interacts with ADCY2 (BioGRID) [PMID 22759790]; ADRA2A (BioGRID) [PMID 15782186]; ADRB2 (BioGRID) [PMID 15782186]; ARHGEF18 (HPRD) [PMID 14512443]; ARMC1 (IntAct/BioGRID) [PMID 26186194, 28514442, 33961781]; ARRB1 (BioGRID) [PMID 18729826]; ATP4A (BioGRID) [PMID 17255364]; AVPR2 (BioGRID) [PMID 15782186]; BTK (HPRD) [PMID 7972043]; CACNA1A (HPRD) [PMID 9238069]; CACNA1H (HPRD) [PMID 12853961]; CALCA (IntAct) [PMID 30209400]; CALCR (IntAct) [PMID 28437792]; CALCRL (IntAct) [PMID 30209400]; CD81 (BioGRID) [PMID 30024968]; CDCA8 (IntAct/BioGRID) [PMID 26186194, 28514442]; CHRM2 (HPRD) [PMID 9063897]; CHRM4 (IntAct) [PMID 29925945]; DCP1B (BioGRID) [PMID 33961781]; DGUOK (IntAct/BioGRID) [PMID 26186194, 28514442, 33961781]; DNAAF2 (IntAct/BioGRID) [PMID 26186194, 28514442, 33961781]; DRD2 (IntAct) [PMID 32528175]; FAM171A2 (BioGRID) [PMID 33961781]; FTO (BioGRID) [PMID 33961781]; FYN (BioGRID) [PMID 19917775].
GNG2 interacts with GABBR1 (BioGRID) [PMID 16809021]; GNA11 (BioGRID) [PMID 33961781]; GNA12 (BioGRID) [PMID 33961781]; GNA13 (BioGRID) [PMID 12399457, 33961781]; GNAI1 (IntAct/BioGRID) [PMID 21552208, 22759790, 29899455, 31168089, 31243364, 33961781 and 1 more]; GNAI2 (IntAct/BioGRID) [PMID 28219978, 29925945]; GNAO1 (IntAct/BioGRID) [PMID 29925951, 33961781]; GNAQ (BioGRID) [PMID 33961781]; GNAS (IntAct/BioGRID) [PMID 20133939, 28437792, 30209400, 33961781]; GNAZ (BioGRID) [PMID 33961781]; GNB1 (BIND/IntAct/DIP/BioGRID/HPRD) [PMID 7972043, 9238069, 9789084, 10339615, 10518015, 10744734 and 25 more]; GNB2 (BioGRID/HPRD) [PMID 9789084, 10339615, 12486123, 16301321, 19168127, 19376773 and 3 more]; GNB3 (BioGRID/HPRD) [PMID 9789084, 10339615, 12486123, 16301321, 19168127, 19376773 and 3 more]; GNB4 (BioGRID/HPRD) [PMID 8636150, 10339615, 12486123, 12782285, 16301321, 19376773 and 1 more]; GNB5 (BioGRID/HPRD) [PMID 8636150, 10339615, 12606627, 16301321, 19376773, 33961781]; GNG10 (HPRD) [PMID 12486123]; GNG11 (HPRD) [PMID 12486123]; GNG12 (HPRD) [PMID 12486123]; GNG13 (HPRD) [PMID 12486123]; GNG3 (HPRD) [PMID 12486123]; GNG4 (HPRD) [PMID 12486123]; GNG5 (HPRD) [PMID 12486123]; GNG8 (HPRD) [PMID 12486123]; GNGT1 (HPRD) [PMID 12486123]; GNGT2 (HPRD) [PMID 12486123].
GNG2 interacts with GRK2 (HPRD) [PMID 10744734]; GRM2 (IntAct) [PMID 34194039]; HAX1 (IntAct/BioGRID) [PMID 26186194, 28514442, 33961781]; HDAC4 (HPRD) [PMID 16221676]; HDAC5 (HPRD) [PMID 16221676]; HTR1B (IntAct) [PMID 29925951]; KCTD12 (BioGRID) [PMID 33961781]; KCTD16 (BioGRID) [PMID 33961781]; KCTD17 (BioGRID) [PMID 33961781]; KCTD2 (BioGRID) [PMID 33961781]; KCTD5 (BioGRID) [PMID 33961781]; MAPT (IntAct) [PMID 35063084]; MCF2 (HPRD) [PMID 10518015]; MOSPD2 (BioGRID) [PMID 33961781]; MRGPRX1 (BioGRID) [PMID 15782186]; MTOR (BioGRID) [PMID 24462769]; MYC (BioGRID) [PMID 35013218]; NME2 (HPRD) [PMID 12486123]; NTSR1 (IntAct) [PMID 31243364]; NUFIP1 (IntAct/BioGRID) [PMID 26186194, 28514442, 33961781]; PDCL (BioGRID) [PMID 33961781]; PGGT1B (HPRD) [PMID 15451670]; PLEKHG2 (BioGRID) [PMID 18045877]; PLEKHG5 (BioGRID) [PMID 33961781]; PTH1R (HPRD) [PMID 16099817].
GNG2 interacts with PTK2 (BioGRID) [PMID 19917775]; RACK1 (BioGRID/HPRD) [PMID 7782277, 19917775, 22065575]; RAF1 (HPRD) [PMID 7782277]; RAMP1 (IntAct) [PMID 30209400]; RANGRF (BioGRID) [PMID 33961781]; RHEB (BioGRID) [PMID 33961781]; RICTOR (BioGRID) [PMID 24462769]; RPTOR (BioGRID) [PMID 24462769]; RRP7A (IntAct/BioGRID) [PMID 26186194, 28514442]; SMO (IntAct) [PMID 31168089]; SMURF2 (BIND/HPRD) [PMID 15761153]; STK25 (BioGRID) [PMID 35271311]; STK26 (BioGRID) [PMID 35271311]; TBC1D24 (BioGRID) [PMID 33961781]; TBXA2R (BioGRID) [PMID 15782186]; TTBK2 (BioGRID) [PMID 33961781]; TUBA1B (HPRD) [PMID 12486123]; WDFY1 (BioGRID) [PMID 33961781]; WDR26 (BioGRID) [PMID 22065575]; ZRANB1 (BioGRID) [PMID 35944360].
GNG2 is in a complex with BTK (CORUM) [PMID 7972043]; CACNA1A (CORUM) [PMID 9238069]; GNAI1 (CORUM) [PMID 25733868]; GNAS (CORUM) [PMID 15782186, 25733868]; GNB1 (CORUM) [PMID 7972043, 9238069, 10518015, 15782186, 16099817, 16221676 and 2 more]; GNB2 (CORUM) [PMID 25733868]; GNB3 (CORUM) [PMID 25733868]; GNB4 (CORUM) [PMID 25733868]; GNB5 (CORUM) [PMID 25733868]; HDAC4 (CORUM) [PMID 16221676]; HDAC5 (CORUM) [PMID 16221676]; KCTD12 (CORUM) [PMID 24836506]; KCTD16 (CORUM) [PMID 24836506]; KCTD8 (CORUM) [PMID 24836506]; MCF2 (CORUM) [PMID 10518015]; PTH1R (CORUM) [PMID 16099817]; RACK1 (CORUM) [PMID 7782277]; RAF1 (CORUM) [PMID 7782277].